GO term: medium-chain fatty aldehyde dehydrogenase (NAD+) activity
Species: Gallus gallus
Database: Gene Ontology annotations
Description: Catalysis of the reaction: a medium-chain fatty aldehyde + H2O + NAD+ = a medium chain fatty acid + 2 H+ + NADH.
Identifier: GO:0052814
Synonyms: medium-chain-aldehyde dehydrogenase activity
Parent terms: is a fatty aldehyde dehydrogenase (NAD+) activity
Aspect: molecular function
Evidence codes: IEA electronic annotation

Genes annotated directly (2):
- ALDH3A2 (aldehyde dehydrogenase 3 family member A2): enables, IEA
- ALDH1A1 (aldehyde dehydrogenase 1 family member A1): enables, IEA
